Organism: Homo sapiens
Source: Harmonizome dataset LOCATE Curated Protein Localization Annotations
Set type: cellular component
Association: protein-cellular component associations from low-throughput or high-throughput protein localization assays
Measurement: association by data aggregation

Genes (8):
B3GALT6 FKTN GALNT3 GLG1 MGAT1 NAGPA RAB33B ST3GAL5

Set: golgi medial cisterna
The middle Golgi cisterna (or cisternae). (Gene Ontology, GO_0005797)
Link: http://locate.imb.uq.edu.au/searchpages/HumanGO:0005797.shtml
